# positive regulation of intracellular cholesterol transport

Organism: Gallus gallus
Source: Gene Ontology annotations
Aspect: biological process
Evidence codes: IEA electronic annotation

Any process that activates or increases the frequency, rate or extent of the directed movement of cholesterol within cells.

Genes annotated directly (1):
- SCP2 (sterol carrier protein 2): involved in, IEA

Further genes annotated to more specific terms (1):
LDLRAP1

Identifier: GO:0032385
Synonyms: up regulation of intracellular cholesterol transport; up-regulation of intracellular cholesterol transport; upregulation of intracellular cholesterol transport
Parent terms: is a positive regulation of cholesterol transport; is a positive regulation of intracellular sterol transport; is a regulation of intracellular cholesterol transport
Regulates: positively regulates intracellular cholesterol transport
Child terms with annotated genes: positive regulation of receptor-mediated endocytosis involved in cholesterol transport (1)
